GO term: L-glutamine metabolic process
Species: Saccharomyces cerevisiae S288C
Database: Gene Ontology annotations
Description: The chemical reactions and pathways involving glutamine, 2-amino-4-carbamoylbutanoic acid.
Identifier: GO:0006541
Synonyms: glutamine metabolism
Parent terms: is a proteinogenic amino acid metabolic process
Child terms with annotated genes: L-glutamine catabolic process (2); ammonia assimilation cycle (1); L-glutamine biosynthetic process (1)
Aspect: biological process
Evidence codes: IBA biological aspect of ancestor; IDA direct assay; IEA electronic annotation

Genes annotated directly (4):
- TRP3 (bifunctional anthranilate synthase/indole-3-glycerol-phosphate synthase): involved in, IDA PMID:3881257
- URA2 (bifunctional carbamoylphosphate synthetase/aspartate transcarbamylase): involved in, IEA; IBA
- TRP2 (anthranilate synthase TRP2): involved in, IDA PMID:3881257
- CPA1 (carbamoyl-phosphate synthase (glutamine-hydrolyzing) CPA1): involved in, IEA

Complexes and other annotated entities (1):
- Anthranilate synthase complex: involved in, IDA PMID:3881257

Further genes annotated to more specific terms (4):
GLN1, GLT1, SNO1, SNZ1
